regulation of neurogenesis
Caenorhabditis elegans, Gene Ontology annotations

Any process that modulates the frequency, rate or extent of neurogenesis, the generation of cells in the nervous system.

Identifier: GO:0050767
Parent terms: is a regulation of nervous system development; is a regulation of cell development
Regulates: regulates neurogenesis
Child terms with annotated genes: regulation of gliogenesis (6); negative regulation of neurogenesis (14); positive regulation of neurogenesis (23)
Aspect: biological process
Evidence codes: IBA biological aspect of ancestor; IMP mutant phenotype

Genes annotated directly (5):
- rba-1 (putative histone-binding protein rba-1): involved in, IMP PMID:31386623
- lin-52 (Protein lin-52): involved in, IMP PMID:31386623
- dpy-23 (AP-2 complex subunit mu): involved in, IMP PMID:31259686
- lin-9 (Protein lin-9): involved in, IMP PMID:31386623
- odr-1 (guanylate cyclase): involved in, IMP PMID:31259686

Genes annotated directly: involved in, IBA (6):
- hlh-14 (Helix-loop-helix protein 14)
- hlh-25 (Helix-loop-helix protein 25)
- hlh-26 (Helix-loop-helix protein 26)
- hlh-27 (BHLH domain-containing protein)
- lin-22 (Helix-loop-helix protein lin-22)
- ref-1 (Regulator of fusion ref-1)

Further genes annotated to more specific terms (38):
unc-116, cebp-1, clec-38, lin-32, mak-2, plx-2, dlk-1, fsn-1, nfm-1, tub-1, rig-6, zag-1, png-1, efa-6, kpc-1, dma-1, ngn-1, rpm-1, grdn-1, unc-40, ima-3, cnd-1, unc-5, mek-1, ets-4,
mnr-1, lin-44, unc-119, vhp-1, mlk-1, ppm-2, mls-2, glo-4, slt-1, pmk-3, unc-53, vab-3, mkk-4
